SNHG29 (Homo sapiens): relations recorded in curated interaction databases

SNHG29 interacts with ELAVL1 (BioGRID) [PMID 19322201]; KLF10 (BioGRID) [PMID 21900206]; PITRM1 (BioGRID) [PMID 33961781]; RBPMS (BioGRID) [PMID 25416956]; YAP1 (BioGRID) [PMID 31619268]; ZNF485 (IntAct) [PMID 27184079].